PRC1 (Saccharomyces cerevisiae): relations recorded in curated interaction databases

PRC1 interacts with ADH1 (IntAct/BioGRID) [PMID 16429126]; ARG1 (IntAct) [PMID 16429126]; CCT2 (IntAct) [PMID 19536198]; NAB2 (BioGRID) [PMID 19840948]; NOP2 (IntAct) [PMID 16429126]; NRD1 (BioGRID) [PMID 22028667]; RTN1 (IntAct) [PMID 16554755]; SSA1 (IntAct) [PMID 19536198]; SSA2 (IntAct) [PMID 19536198]; UFD1 (IntAct) [PMID 16179952]; URB1 (IntAct) [PMID 16429126]; URB2 (IntAct) [PMID 16429126].